# response to misfolded protein

Organism: Saccharomyces cerevisiae S288C
Source: Gene Ontology annotations
Aspect: biological process
Evidence codes: IBA biological aspect of ancestor; IDA direct assay; IMP mutant phenotype

Any process that results in a change in state or activity of a cell or an organism (in terms of movement, secretion, enzyme production, gene expression, etc.) as a result of a misfolded protein stimulus.

Genes annotated directly (2):
- SAN1 (ubiquitin-protein ligase SAN1): involved in, IMP PMID:15797381; IBA
- SSC1 (Hsp70 family ATPase SSC1): involved in, IDA PMID:41955108

Further genes annotated to more specific terms (17):
UBR1, UBR2, IML2, CDC48, UFD1, RAD6, SMY2, HUL5, UBC4, VMS1, NPL4, YHB1, TMC1, STS1, SIS1, GIM3, FES1

Identifier: GO:0051788
Parent terms: is a response to topologically incorrect protein
Child terms with annotated genes: detection of misfolded protein (1); cellular response to misfolded protein (18)
